# FOXP2 (forkhead box P2) (part 2 of 2)

Organism: Homo sapiens
Source: TFLink, small- and large-scale evidence

Targets, continued:
MRPS23 MRPS25 MRPS26 MRPS28 MRPS31 MRPS33 MRPS34 MRPS35 MRPS6 MRPS7 MRPS9 MRRF MRTFA MRTFB MRTO4 MSANTD3 MSH2 MSH3 MSH4 MSH5 MSI2 MSL2 MSL3 MSLN MSMO1
MSMP MSN MSRB2 MST1 MSX1 MT1X MT2A MTA2 MTA3 MTBP MTCH1 MTCH2 MTCL1 MTCL2 MTDH MTERF1 MTERF2 MTERF3 MTERF4 MTF1 MTF2 MTFMT MTFP1 MTFR1 MTFR1L
MTG1 MTG2 MTHFD1 MTHFD2 MTHFS MTHFSD MTIF2 MTM1 MTMR10 MTMR11 MTMR12 MTMR14 MTMR4 MTMR9 MTNAP1 MTOR MTPN MTRES1 MTRF1L MTRFR MTRR MTSS1 MTSS2 MTUS1 MTUS2
MTX1 MTX2 MUC1 MUL1 MVD MVK MXD3 MXD4 MXI1 MXRA7 MXRA8 MYB MYBL2 MYBPC2 MYBPHL MYC MYCBP2 MYCL MYDGF MYG1 MYH10 MYH14 MYH9 MYL12A MYL12B
MYL3 MYLIP MYLK MYO18A MYO19 MYO1B MYO1C MYO1D MYO5A MYO5B MYO6 MYO7A MYO9B MYOM1 MYOM3 MYRF MYRIP MYSM1 MYT1 MZF1 MZT1 MZT2A MZT2B N4BP2 N4BP2L2
NAA15 NAA16 NAA20 NAA25 NAA30 NAA35 NAA38 NAA40 NAA50 NAA80 NAAA NAB2 NABP1 NABP2 NACA NACC1 NACC2 NADK2 NADSYN1 NAE1 NAF1 NAGA NAGLU NAGPA NAIF1
NAMPT NANOS1 NANS NAP1L1 NAP1L4 NAPA NAPB NAPG NARF NARS2 NAT10 NAT14 NAT9 NATD1 NAV2 NAXD NBEA NBEAL1 NBEAL2 NBPF1 NBR1 NCAM2 NCAPD2 NCAPD3 NCAPG
NCAPG2 NCAPH NCAPH2 NCBP1 NCBP2 NCBP2AS2 NCBP3 NCDN NCEH1 NCK1 NCK2 NCKAP1 NCKAP5 NCOA1 NCOA2 NCOA3 NCOA4 NCOA5 NCOA6 NCOR2 NCR3LG1 NCS1 NCSTN NDC80 NDE1
NDOR1 NDRG1 NDRG2 NDRG3 NDST1 NDST2 NDUFA10 NDUFA11 NDUFA12 NDUFA2 NDUFA3 NDUFA6 NDUFA7 NDUFA8 NDUFAB1 NDUFAF1 NDUFAF3 NDUFAF4 NDUFAF5 NDUFAF6 NDUFAF8 NDUFB1 NDUFB10 NDUFB6 NDUFB7
NDUFB9 NDUFC2 NDUFC2-KCTD14 NDUFS1 NDUFS2 NDUFS5 NDUFS6 NDUFS7 NDUFV1 NDUFV2 NDUFV3 NEBL NECAB3 NECAP2 NECTIN1 NECTIN2 NEDD1 NEDD4 NEDD9 NEGR1 NEIL2 NEK1 NEK11 NEK4 NEK7
NELFA NELFB NELFCD NELFE NEMP1 NEMP2 NENF NET1 NETO1 NEU1 NEURL2 NEURL3 NEURL4 NEUROG2 NEXN NF2 NFASC NFAT5 NFATC4 NFE2L1 NFE2L2 NFE2L3 NFIA NFIB NFIC
NFIL3 NFIX NFKB2 NFKBIA NFKBIB NFKBID NFKBIL1 NFKBIZ NFRKB NFS1 NFX1 NFXL1 NFYA NFYB NFYC NGFR NGLY1 NHERF1 NHERF2 NHLRC1 NHLRC3 NHLRC4 NHP2 NHS NHSL1
NIBAN2 NID1 NID2 NIF3L1 NIFK NINJ1 NINJ2 NIP7 NIPA1 NIPA2 NIPAL2 NIPBL NIPSNAP2 NIT1 NIT2 NKAIN1 NKAIN2 NKAIN4 NKAP NKD2 NKRF NKTR NKX2-1 NLE1 NLGN1
NLGN2 NLK NLN NLRC3 NLRP1 NMD3 NME1 NME2 NME3 NME7 NME9 NMI NMNAT1 NMRK1 NMT1 NMT2 NNMT NOAZFP NOB1 NOC2L NOC3L NOC4L NOCT NOD1 NOG
NOL10 NOL11 NOL4L NOL7 NOL8 NOL9 NOLC1 NOM1 NOP10 NOP14 NOP53 NOP56 NOP9 NOPCHAP1 NOS1AP NOS3 NOSIP NOTCH1 NOTCH3 NOVA2 NOX5 NOXA1 NOXO1 NPAS1 NPAS2
NPAT NPB NPC1 NPDC1 NPEPPS NPHP1 NPHP3 NPHP4 NPHS1 NPIPB2 NPPB NPPC NPRL2 NPW NQO2 NR1D1 NR1D2 NR1H2 NR2C1 NR2F1 NR2F6 NR3C1 NR4A1 NR4A2 NR4A3
NR6A1 NRARP NRAS NRBF2 NRBP2 NRDC NRF1 NRG1 NRG2 NRGN NRIP3 NRK NRL NRN1 NRP2 NRSN2 NRTN NRXN2 NSD2 NSD3 NSDHL NSG2 NSL1 NSMAF NSMCE1
NSMCE2 NSMCE3 NSMCE4A NSMF NSUN2 NSUN3 NSUN5 NSUN6 NT5C NT5C2 NT5C3A NT5DC1 NT5DC2 NT5DC3 NT5M NTAN1 NTAQ1 NTF4 NTHL1 NTMT1 NTNG1 NUB1 NUBP1 NUBP2 NUCB1
NUCB2 NUDCD1 NUDCD2 NUDT1 NUDT14 NUDT15 NUDT16 NUDT16L1 NUDT17 NUDT18 NUDT3 NUDT6 NUDT8 NUFIP2 NUMA1 NUMBL NUP133 NUP153 NUP155 NUP188 NUP210L NUP214 NUP37 NUP42 NUP43
NUP50 NUP54 NUP58 NUP62 NUP85 NUP88 NUP98 NUPR1 NUS1 NUSAP1 NUTF2 NUTM1 NVL NXN NXNL2 NXPE3 NXPH3 NXPH4 NXT1 NYAP1 OAF OAT OAZ1 OAZ2 OBSCN-AS1
OBSL1 OCEL1 ODAD1 ODAD4 ODC1 ODF2L ODR4 OFD1 OGA OGDH OGDHL OGFOD2 OGFOD3 OGFR OGFRL1 OGG1 OGT OIP5 OLA1 OLFM2 OLFML2B OLIG2 OMA1 OPA1 OPRL1
OPTN OR4K5 ORAI1 ORAI3 ORC1 ORC2 ORC3 ORC5 ORMDL1 ORMDL3 OSBPL10 OSBPL11 OSBPL1A OSBPL5 OSBPL6 OSBPL7 OSBPL8 OSCAR OSCP1 OSER1 OSGEP OSGIN2 OSR2 OST4 OSTF1
OTOP2 OTUB2 OTUD1 OTUD4 OTUD5 OTUD6B OTUD7A OTUD7B OTULIN OTULINL OVCA2 OXCT1 OXLD1 OXNAD1 OXT P2RX2 P3H1 P3H4 P4HA1 P4HA2 P4HB PA2G4 PABIR2 PABIR3 PABPC1
PABPC4 PACS1 PACS2 PACSIN1 PACSIN2 PADI2 PAEP PAFAH1B2 PAFAH2 PAG1 PAICS PAIP2B PAK1 PAK1IP1 PAK2 PAK4 PAK5 PALB2 PALD1 PALLD PALM2AKAP2 PAM PAN3 PANK2 PANK3
PANO1 PANX1 PANX2 PAOX PAPOLA PAPOLG PAPSS1 PAPSS2 PAQR3 PAQR4 PAQR8 PAQR9 PARD3 PARD6A PARD6B PARD6G PARL PARN PARP1 PARP10 PARP11 PARP2 PARP3 PARPBP PARS2
PASK PATL1 PATL2 PATZ1 PAWR PAX9 PAXBP1 PAXIP1 PBRM1 PBX1 PBX3 PC PCBD2 PCBP1 PCBP2 PCBP4 PCCA PCDH10 PCDH19 PCDH9 PCED1A PCED1B PCF11 PCGF1 PCGF2
PCGF3 PCGF5 PCGF6 PCID2 PCIF1 PCLAF PCLO PCM1 PCMTD1 PCMTD2 PCNA PCNP PCNT PCNX1 PCNX3 PCNX4 PCSK1 PCSK4 PCSK6 PCSK7 PCTP PCYOX1L PCYT1A PCYT2 PDAP1
PDCD10 PDCD11 PDCD2 PDCD4 PDCD5 PDCD6 PDCD7 PDE10A PDE11A PDE3B PDE4A PDE4D PDE5A PDE6D PDE7A PDE7B PDE8A PDE8B PDF PDGFA PDGFC PDGFD PDGFRA PDGFRB PDHA1
PDHB PDIA3 PDIA4 PDIA5 PDIK1L PDK1 PDK2 PDK3 PDLIM2 PDLIM5 PDLIM7 PDPK1 PDRG1 PDS5A PDS5B PDSS1 PDSS2 PDXK PDXP PDZD2 PDZD7 PDZD8 PDZD9 PDZRN3 PEAK1
PEAK3 PEAR1 PEBP4 PEDS1 PEDS1-UBE2V1 PELI2 PEMT PENK PEPD PER1 PER2 PER3 PERP PET100 PET117 PEX1 PEX11G PEX26 PEX3 PEX39 PEX5 PEX5L PEX6 PEX7 PFDN2
PFDN4 PFKFB1 PFKFB3 PFKL PFKM PFN1 PFN2 PFN3 PGAM1 PGAP2 PGBD1 PGBD2 PGBD4 PGBD5 PGGHG PGK1 PGLS PGM2 PGM2L1 PGP PGPEP1 PGS1 PHAF1 PHC2 PHC3
PHETA1 PHF1 PHF12 PHF13 PHF20 PHF20L1 PHF21A PHF3 PHF5A PHF6 PHF7 PHGDH PHIP PHKG1 PHKG2 PHLDA1 PHLDA2 PHLDB1 PHLPP1 PHOSPHO1 PHOSPHO2 PHPT1 PHRF1 PHTF1 PHTF2
PHYHIPL PHYKPL PI4K2A PI4K2B PI4KA PIAS1 PIAS3 PIAS4 PIBF1 PICALM PIDD1 PIERCE1 PIERCE2 PIEZO1 PIF1 PIGA PIGBOS1 PIGC PIGF PIGG PIGH PIGK PIGL PIGM PIGN
PIGO PIGP PIGQ PIGW PIGY PIGZ PIH1D1 PIK3AP1 PIK3C2A PIK3C2B PIK3C3 PIK3CA PIK3CB PIK3IP1 PIK3R1 PIK3R2 PIKFYVE PIM1 PIM2 PIM3 PIMREG PIN1 PIN4 PINK1 PINLYP
PINX1 PIP4K2A PIP4K2B PIP4K2C PIP4P1 PIP4P2 PIP5K1C PIP5KL1 PIPOX PISD PITHD1 PITPNA PITPNC1 PITPNM1 PITPNM2 PITRM1 PJA1 PJA2 PJVK PKD2 PKDCC PKIB PKIG PKMYT1 PKN2
PKN3 PKNOX1 PKNOX2 PKP4 PLA2G12A PLA2G15 PLA2G4B PLAG1 PLAGL2 PLAT PLAU PLAUR PLBD2 PLCB3 PLCB4 PLCD1 PLCD3 PLCG1 PLCH1 PLCL1 PLCXD2 PLD2 PLD3 PLD6 PLEC
PLEKHA1 PLEKHA3 PLEKHA5 PLEKHD1 PLEKHF1 PLEKHF2 PLEKHG1 PLEKHG2 PLEKHH2 PLEKHH3 PLEKHM1 PLEKHM2 PLEKHM3 PLEKHO2 PLGRKT PLIN3 PLIN5 PLK3 PLLP PLOD3 PLPBP PLPP1 PLPP3 PLPP5 PLPPR1
PLPPR3 PLS3 PLXDC2 PLXNA2 PLXNA3 PLXNA4 PLXNB2 PLXNB3 PLXND1 PM20D2 PMAIP1 PMEPA1 PML PMM1 PMP22 PMPCA PMPCB PMS1 PMS2 PMVK PNCK PNKD PNLDC1 PNMA1 PNMA2
PNMA3 PNMA8A PNMA8C PNN PNPLA3 PNPLA6 PNPLA7 PNPLA8 PNPT1 PNRC1 PNRC2 POC1A POC1B PODXL2 POFUT1 POFUT2 POFUT3 POFUT4 POGK POGLUT1 POGLUT2 POGZ POLA1 POLB POLD1
POLD3 POLD4 POLDIP2 POLDIP3 POLE POLE3 POLG POLG2 POLH POLI POLK POLL POLM POLN POLR1A POLR1B POLR1C POLR1E POLR1F POLR2A POLR2B POLR2D POLR2E POLR2G POLR2H
POLR2I POLR2K POLR2L POLR2M POLR3A POLR3B POLR3C POLR3D POLR3E POLR3H POLR3K POLRMT POM121 POMGNT2 POMK POMP POMT1 POMT2 POP1 POP5 POP7 POPDC3 POR POT1 POU2F1
POU2F3 POU3F1 POU3F3 POU4F1 POU6F1 PPA2 PPAN PPARA PPARD PPARG PPARGC1B PPAT PPCDC PPDPF PPFIA1 PPFIA3 PPFIA4 PPHLN1 PPIA PPIB PPIC PPID PPIE PPIF PPIG
PPIH PPIL2 PPIL3 PPIL4 PPM1A PPM1B PPM1D PPM1E PPM1F PPM1G PPM1H PPM1K PPM1L PPME1 PPOX PPP1CA PPP1CB PPP1CC PPP1R11 PPP1R12A PPP1R12B PPP1R12C PPP1R13B PPP1R13L PPP1R14B
PPP1R15A PPP1R15B PPP1R16A PPP1R21 PPP1R35 PPP1R3B PPP1R3C PPP1R3D PPP1R3F PPP1R8 PPP1R9B PPP2CA PPP2R1A PPP2R2A PPP2R3A PPP2R5A PPP2R5B PPP2R5C PPP3CA PPP3CB PPP4C PPP4R1 PPP4R2 PPP4R3A PPP4R4
PPP5C PPP5D1P PPP6C PPP6R1 PPP6R2 PPP6R3 PPRC1 PPT2 PQBP1 PRADC1 PRAF2 PRAG1 PRAME PRDM1 PRDM10 PRDM4 PRDM8 PRDX2 PRDX3 PRDX5 PRDX6 PREB PRELID1 PRELID2 PRELID3A
PRELID3B PREP PREPL PREX1 PRICKLE2 PRICKLE3 PRICKLE4 PRIM1 PRIMPOL PRKAA1 PRKAA2 PRKAB1 PRKAB2 PRKACA PRKACB PRKAG1 PRKAG2 PRKAR1A PRKAR1B PRKAR2A PRKAR2B PRKCA PRKCD PRKCE PRKCH
PRKCI PRKCQ PRKD2 PRKD3 PRKDC PRKG2 PRKN PRKX PRMT3 PRMT6 PRMT7 PRMT9 PRND PRNP PROKR1 PROS1 PROSER1 PROSER2 PROSER3 PROX1 PROZ PRPF18 PRPF19 PRPF3 PRPF38A
PRPF38B PRPF39 PRPF40A PRPF40B PRPF6 PRPF8 PRPS1 PRPS2 PRPSAP1 PRPSAP2 PRR12 PRR14L PRR16 PRR29 PRR3 PRR34 PRR5 PRR5-ARHGAP8 PRR7 PRRC1 PRRC2A PRRC2B PRRC2C PRRT1 PRRT2
PRRT3 PRRT4 PRRX1 PRSS12 PRSS22 PRSS27 PRSS50 PRTG PRUNE1 PRUNE2 PRX PRXL2B PRXL2C PSCA PSD PSD2 PSD3 PSEN1 PSIP1 PSKH1 PSMA1 PSMA2 PSMA4 PSMA7 PSMB1
PSMB3 PSMB4 PSMB7 PSMC3 PSMC4 PSMD1 PSMD11 PSMD12 PSMD13 PSMD2 PSMD3 PSMD5 PSMD6 PSMD8 PSMD9 PSME1 PSME3 PSME3IP1 PSME4 PSMG1 PSMG2 PSMG3 PSMG4 PSORS1C1 PSPH
PSRC1 PSTPIP2 PTAR1 PTBP1 PTBP2 PTBP3 PTCD1 PTCD2 PTCD3 PTCH1 PTDSS1 PTDSS2 PTEN PTER PTGER1 PTGES3 PTGES3L PTGIR PTGR3 PTK2B PTK6 PTK7 PTMA PTMS PTOV1
PTP4A2 PTP4A3 PTPA PTPDC1 PTPN1 PTPN11 PTPN12 PTPN18 PTPN21 PTPN23 PTPN4 PTPN6 PTPN9 PTPRD PTPRE PTPRG PTPRJ PTPRK PTPRN2 PTPRS PTPRU PTPRZ1 PTRH1 PTRH2 PTS
PTTG1IP PUDP PUF60 PUM1 PUM3 PURA PURB PURG PUS1 PUS7 PUSL1 PVR PWWP2A PWWP2B PWWP3A PXDN PXK PXMP2 PXMP4 PXN PXT1 PXYLP1 PYCR2 PYCR3 PYROXD2
PYURF QDPR QKI QPCTL QRICH1 QSER1 QSOX1 QSOX2 QTGAL QTMAN QTRT1 R3HCC1L R3HDM2 RAB10 RAB11FIP1 RAB11FIP2 RAB11FIP3 RAB12 RAB1A RAB1B RAB21 RAB22A RAB24 RAB27A RAB28
RAB2A RAB2B RAB31 RAB32 RAB34 RAB39A RAB3A RAB3C RAB3GAP2 RAB3IP RAB40B RAB40C RAB4A RAB4B RAB5A RAB5C RAB5IF RAB6A RAB7A RAB8A RAB8B RAB9A RABEP1 RABEPK RABGAP1
RABGAP1L RABGEF1 RABGGTA RABL2B RABL6 RAC1 RAC3 RAD21 RAD21L1 RAD23A RAD23B RAD51 RAD51C RAD52 RAD54L RAD9A RADIL RADX RAF1 RAG1 RAI1 RAI14 RALA RALBP1 RALGAPA1
RALGAPB RALGDS RALGPS1 RALY RALYL RAMP1 RAN RANBP10 RANBP2 RANBP3 RANBP6 RANBP9 RANGAP1 RANGRF RAP1A RAP1B RAP2A RAP2B RAPGEF1 RAPGEF2 RAPGEF3 RAPGEF4 RAPGEF6 RAPH1 RARA
RARG RARS1 RARS2 RASA1 RASA2 RASAL2 RASD1 RASD2 RASGEF1C RASIP1 RASL10B RASL11A RASL11B RASSF2 RASSF3 RASSF8 RAVER1 RB1 RBAK RBBP4 RBBP5 RBBP7 RBBP9 RBCK1 RBFA
RBFOX2 RBIS RBL1 RBM10 RBM11 RBM12 RBM12B RBM14 RBM15 RBM15B RBM17 RBM18 RBM19 RBM20 RBM22 RBM25 RBM3 RBM33 RBM38 RBM39 RBM43 RBM45 RBM47 RBM48 RBM4B
RBM5 RBM6 RBMS1 RBMXL1 RBPJ RBPJL RBPMS RBSN RBX1 RC3H1 RC3H2 RCAN3 RCBTB1 RCC2 RCCD1 RCE1 RCHY1 RCL1 RCN1 RCN2 RCOR1 RCOR2 RDH10 RDH14 RDX
RECQL4 REEP2 REEP3 REEP4 REEP5 REL RELA RELB RELL1 RELL2 RELN RELT RENBP REPIN1 REPS1 REPS2 RER1 RERE RESF1 REST RETREG1 RETREG2 RETSAT REV1 REV3L
REX1BD REXO1 REXO2 REXO4 REXO5 RFC1 RFC2 RFESD RFFL RFK RFLNA RFNG RFPL3 RFT1 RFX1 RFX2 RFX3 RFX7 RFXANK RFXAP RGCC RGL1 RGL2 RGP1 RGS10
RGS12 RGS14 RGS16 RGS17 RGS19 RGS2 RGS5 RGS9 RGS9BP RHBDD3 RHBDF1 RHBDL1 RHCE RHEB RHOB RHOBTB2 RHOC RHOF RHOG RHOH RHOJ RHOQ RHOT1 RHOT2 RHPN1
RHPN2 RIBC1 RIC1 RIC8A RIC8B RICTOR RIDA RIF1 RIIAD1 RILP RILPL1 RILPL2 RIMOC1 RING1 RINT1 RIOX2 RIPK1 RIPK2 RIPOR1 RIT1 RITA1 RLF RLIM RMC1 RMDN1
RMDN3 RMI1 RMI2 RMND1 RMND5A RMND5B RMP64 RNASE4 RNASEH1 RNASEH2A RNASEH2B RND3 RNF103 RNF11 RNF113A RNF114 RNF115 RNF122 RNF126 RNF13 RNF130 RNF135 RNF138 RNF139 RNF14
RNF141 RNF144A RNF144B RNF149 RNF152 RNF157 RNF166 RNF167 RNF168 RNF169 RNF170 RNF180 RNF185 RNF187 RNF19B RNF2 RNF207 RNF212B RNF213 RNF214 RNF216 RNF217 RNF24 RNF34 RNF38
RNF40 RNF41 RNF44 RNF7 RNF8 RNFT1 RNFT2 RNGTT RNH1 RNMT RNPEPL1 RNPS1 RO60 ROBO1 ROBO4 ROCK1 ROGDI ROM1 ROMO1 ROR2 RORA RP1L1 RP2 RP9 RPAIN
RPAP1 RPAP2 RPAP3 RPE RPF2 RPGR RPH3AL RPIA RPL10 RPL10A RPL12 RPL13 RPL13A RPL14 RPL18 RPL18A RPL21 RPL22 RPL24 RPL26 RPL27 RPL28 RPL29 RPL34 RPL35
RPL36A-HNRNPH2 RPL36AL RPL37 RPL38 RPL3L RPL5 RPL6 RPL7L1 RPL8 RPLP1 RPLP2 RPN1 RPP14 RPP21 RPP25 RPP25L RPP38 RPP40 RPRD1A RPRM RPRML RPS10 RPS10-NUDT3 RPS11 RPS12
RPS13 RPS14 RPS15 RPS16 RPS18 RPS19 RPS19BP1 RPS20 RPS21 RPS24 RPS25 RPS27L RPS3 RPS3A RPS4X RPS6KA1 RPS6KA3 RPS6KA4 RPS6KA5 RPS6KB1 RPS6KB2 RPS6KC1 RPS7 RPS9 RPTOR
RPUSD1 RPUSD2 RPUSD4 RRAGA RRAGC RRAGD RRAS RRAS2 RRBP1 RREB1 RRM1 RRM2 RRM2B RRN3 RRP1 RRP12 RRP15 RRP1B RRP36 RRP7A RRP8 RRP9 RRS1 RSAD1 RSAD2
RSBN1 RSBN1L RSF1 RSL1D1 RSL24D1 RSPH14 RSPH3 RSPH6A RSPO2 RSRP1 RSU1 RTBDN RTEL1-TNFRSF6B RTF2 RTKN2 RTL10 RTL5 RTL6 RTL8A RTL8B RTL8C RTN1 RTN2 RTN3 RTN4RL2
RTTN RUBCN RUFY1 RUFY2 RUNDC1 RUNX1 RUNX1T1 RUNX2 RUNX3 RUSC1 RUSC2 RUVBL2 RWDD1 RWDD2A RWDD2B RWDD3 RWDD4 RXFP4 RXRB RYBP RYK S100A1 S100A11 S100A14 S100PBP
S1PR2 SAAL1 SAC3D1 SACK1D SACK1E SACK1F SACK1G SACK1H SAE1 SAFB SAMD10 SAMD11 SAMD12 SAMD13 SAMD14 SAMD4A SAMD4B SAMD5 SAMM50 SAMTOR SANBR SAP130 SAP25 SAP30 SAP30L
SAR1A SARAF SARS1 SART1 SART3 SAT1 SAT2 SATB1 SAV1 SAXO1 SAXO2 SBF1 SBF2 SBK1 SBK3 SBNO1 SBNO2 SCAF1 SCAF4 SCAF8 SCAI SCAMP1 SCAMP2 SCAMP3 SCAMP4
SCAPER SCARA3 SCARA5 SCARF2 SCCPDH SCD SCG5 SCLT1 SCLY SCML1 SCML4 SCNN1A SCNN1G SCO2 SCPEP1 SCRIB SCRN2 SCRN3 SCRT1 SCT SDCCAG8 SDE2 SDF2 SDF4 SDHA
SDHAF1 SDHAF2 SDHAF4 SDHB SDHD SDK1 SDK2 SEC13 SEC14L1 SEC14L2 SEC16A SEC22A SEC22B SEC23A SEC23B SEC23IP SEC24A SEC24B SEC24C SEC31A SEC61A1 SEC61A2 SEC61B SEC63 SECISBP2
SECISBP2L SELENBP1 SELENOH SELENON SELENOO SELENOS SELENOW SEMA3A SEMA3D SEMA3E SEMA3F SEMA3G SEMA4B SEMA4C SEMA6A SEMA6C SEMA6D SEMA7A SENP3 SENP3-EIF4A1 SENP5 SEPHS1 SEPSECS SEPTIN1 SEPTIN10
SEPTIN11 SEPTIN2 SEPTIN5 SEPTIN7 SEPTIN9 SERAC1 SERBP1 SERGEF SERHL2 SERINC1 SERINC3 SERINC5 SERP1 SERPINB1 SERPINE1 SERPINE2 SERPINI1 SERTAD1 SERTAD2 SERTAD3 SESN1 SESN2 SESTD1 SETBP1 SETD1A
SETD1B SETD2 SETD3 SETD5 SETD6 SETDB1 SETDB2 SETX SEZ6 SEZ6L SEZ6L2 SF1 SF3A1 SF3A2 SF3B1 SF3B3 SF3B5 SF3B6 SFR1 SFRP1 SFSWAP SFT2D1 SFT2D2 SFT2D3 SFXN1
SFXN2 SFXN3 SFXN4 SGCE SGK3 SGMS1 SGO1 SGO2 SGPL1 SGPP1 SGSM1 SGSM2 SGSM3 SGTA SH2B1 SH2B3 SH2D6 SH2D7 SH3BGR SH3BP1 SH3BP2 SH3BP4 SH3BP5L SH3D19 SH3GL1
SH3GLB1 SH3GLB2 SH3KBP1 SH3PXD2B SH3RF3 SH3TC1 SHANK2 SHB SHBG SHC2 SHC3 SHC4 SHF SHFL SHISA8 SHLD3 SHMT1 SHPK SHPRH SHROOM4 SIAH2 SIDT2 SIGIRR SIGLEC15 SIGMAR1
SIK2 SIK3 SIKE1 SIL1 SIN3A SIN3B SINHCAF SIPA1 SIPA1L3 SIRT1 SIRT3 SIRT5 SIRT6 SIVA1 SIX4 SIX5 SKA1 SKA3 SKI SKIC2 SKIC3 SKIDA1 SKIL SKP1 SKP2
SLAIN1 SLAIN2 SLBP SLC10A3 SLC10A7 SLC12A1 SLC12A2 SLC12A5 SLC12A6 SLC12A7 SLC15A4 SLC16A2 SLC16A5 SLC16A6 SLC16A7 SLC17A5 SLC17A7 SLC18B1 SLC19A2 SLC1A5 SLC1A6 SLC20A1 SLC20A2 SLC22A23 SLC22A4
SLC22A5 SLC24A1 SLC25A1 SLC25A10 SLC25A12 SLC25A13 SLC25A15 SLC25A16 SLC25A17 SLC25A18 SLC25A19 SLC25A20 SLC25A22 SLC25A23 SLC25A25 SLC25A28 SLC25A29 SLC25A3 SLC25A32 SLC25A33 SLC25A35 SLC25A36 SLC25A37 SLC25A39 SLC25A4
SLC25A40 SLC25A42 SLC25A5 SLC25A51 SLC26A2 SLC26A6 SLC27A4 SLC27A5 SLC27A6 SLC29A2 SLC29A3 SLC2A13 SLC2A4 SLC2A4RG SLC2A6 SLC2A9 SLC30A1 SLC30A3 SLC30A6 SLC30A7 SLC30A9 SLC31A1 SLC31A2 SLC33A1 SLC33A2
SLC35A2 SLC35A4 SLC35A5 SLC35B3 SLC35B4 SLC35D4 SLC35E1 SLC35E2B SLC35E3 SLC35E4 SLC35F1 SLC35F2 SLC35F5 SLC35F6 SLC35G1 SLC35G2 SLC35G6 SLC35H1 SLC36A4 SLC37A2 SLC38A12 SLC38A2 SLC38A3 SLC38A6 SLC39A10
SLC39A11 SLC39A14 SLC39A3 SLC39A6 SLC39A7 SLC3A2 SLC41A1 SLC41A3 SLC43A1 SLC43A2 SLC44A1 SLC44A3 SLC45A3 SLC45A4 SLC46A3 SLC48A1 SLC49A4 SLC4A2 SLC4A7 SLC50A1 SLC5A3 SLC5A5 SLC60A2 SLC66A1 SLC66A2
SLC66A3 SLC67A1 SLC67A2 SLC68A1 SLC6A6 SLC71A1 SLC71A2 SLC75A1 SLC7A1 SLC7A2 SLC7A5 SLC7A6 SLC7A6OS SLC7A8 SLC8A2 SLC9A5 SLC9A7 SLC9A8 SLC9B1 SLC9D1 SLCO4A1 SLCO5A1 SLF2 SLFN5 SLIT2
SLITRK5 SLK SLTM SLU7 SLX4 SLX4IP SLX9 SMAD1 SMAD2 SMAD3 SMAD5 SMAD6 SMAD7 SMAP1 SMARCA2 SMARCA4 SMARCB1 SMARCC1 SMARCC2 SMARCD1 SMARCD2 SMC1A SMC3 SMC5 SMCHD1
SMCO4 SMCR8 SMDT1 SMG1 SMG5 SMG6 SMG7 SMG9 SMIM1 SMIM10 SMIM10L1 SMIM10L2A SMIM10L2B SMIM12 SMIM13 SMIM14 SMIM15 SMIM19 SMIM20 SMIM24 SMIM29 SMIM30 SMIM5 SMIM7 SMIM8
SMKR1 SMNDC1 SMO SMPD1 SMPD2 SMPD4 SMS SMU1 SMURF1 SMURF2 SMYD2 SMYD5 SNAI1 SNAI3 SNAP29 SNAPC1 SNAPC2 SNAPC3 SNAPC4 SNAPC5 SNAPIN SNCB SNCG SND1 SNED1
SNN SNRK SNRNP200 SNRNP25 SNRNP48 SNRNP70 SNRPA SNRPA1 SNRPB SNRPB2 SNRPD1 SNRPD2 SNRPD3 SNRPE SNTB2 SNURF SNX1 SNX10 SNX11 SNX12 SNX13 SNX15 SNX17 SNX18 SNX19
SNX2 SNX21 SNX25 SNX27 SNX29 SNX3 SNX30 SNX33 SNX4 SNX5 SNX7 SNX8 SOAT1 SOCS1 SOCS2 SOCS3 SOCS4 SOCS5 SOCS6 SOCS7 SOD1 SOD2 SON SORBS1 SORCS1
SORCS2 SORT1 SOS1 SOS2 SOST SOWAHC SOX12 SOX18 SOX2 SOX21 SOX6 SOX7 SOX8 SP1 SP3 SP4 SP6 SP7 SPA17 SPACA5 SPACA6 SPACDR SPAG1 SPAG16 SPAG4
SPAG7 SPAG9 SPAST SPATA1 SPATA12 SPATA2 SPATA20 SPATA24 SPATA2L SPATA33 SPATA6 SPATC1 SPATC1L SPC24 SPCS1 SPCS2 SPCS3 SPDYC SPECC1 SPECC1L SPEF2 SPEN SPESP1 SPG11 SPG21
SPG7 SPHK1 SPHK2 SPICE1 SPIN1 SPIN2B SPIN4 SPINDOC SPINT2 SPIRE1 SPIRE2 SPMIP4 SPOCK2 SPON2 SPOP SPOPL SPOUT1 SPP1 SPPL2A SPPL2B SPPL3 SPRED1 SPRED2 SPRED3 SPRING
SPRY1 SPRY2 SPRYD3 SPRYD4 SPSB1 SPSB2 SPSB3 SPSB4 SPTAN1 SPTBN4 SPTBN5 SPTLC1 SPTSSA SQLE SQSTM1 SRARP SRC SRCAP SRCIN1 SRD5A1 SRD5A3 SREBF1 SREBF2 SREK1 SREK1IP1
SRF SRFBP1 SRGAP1 SRGAP3 SRM SRP14 SRP19 SRP68 SRP9 SRPK1 SRPK2 SRPRA SRPX SRPX2 SRRD SRRM2 SRRM3 SRRM5 SRRT SRSF1 SRSF11 SRSF2 SRSF3 SRSF4 SRSF6
SRSF7 SRSF8 SRSF9 SRXN1 SS18L1 SSB SSBP1 SSBP2 SSBP3 SSBP4 SSH1 SSH2 SSNA1 SSPOP SSR3 SSR4 SSRP1 SSU72 SSX2IP ST13 ST20 ST3GAL1 ST3GAL2 ST3GAL3 ST3GAL4
ST3GAL5 ST3GAL6 ST6GAL2 ST6GALNAC4 ST6GALNAC6 ST7 ST8SIA4 STAC2 STAG1 STAG2 STAM2 STAP2 STARD3 STARD3NL STARD5 STARD6 STARD7 STARD9 STAT1 STAT2 STAT3 STAT5B STAT6 STAU1 STC2
STEAP3 STIL STIM1 STIM2 STK10 STK11 STK11IP STK16 STK26 STK3 STK32B STK32C STK35 STK38 STK4 STK40 STKLD1 STMN1 STMN3 STMND1 STMP1 STN1 STOM STOML1 STOML2
STOX1 STRA6 STRADA STRAP STRBP STRN STRN3 STRN4 STT3B STUB1 STUM STX10 STX16 STX16-NPEPL1 STX18 STX2 STX5 STXBP1 STXBP3 STXBP4 STXBP5 STYX STYXL1 SUB1 SUCLA2
SUCLG2 SUDS3 SUFU SUGCT SUGP1 SUGP2 SUGT1 SULT1C4 SULT4A1 SULT6B1 SUMF1 SUMO2 SUN1 SUN2 SUPT16H SUPT20H SUPT3H SUPT5H SUPV3L1 SURF1 SURF2 SURF4 SURF6 SUSD2 SUSD6
SUV39H2 SVEP1 SWAP70 SWSAP1 SWT1 SYAP1 SYCE2 SYCE3 SYCP2 SYDE2 SYMPK SYN1 SYN2 SYNCRIP SYNE2 SYNGAP1 SYNGR1 SYNGR2 SYNGR4 SYNJ1 SYNJ2 SYNRG SYP SYPL1 SYS1-DBNDD2
SYT17 SYT5 SYT7 SYTL1 SYTL2 SYTL4 SYVN1 SZRD1 SZT2 TAB1 TAB3 TACC3 TACO1 TACR1 TADA1 TADA3 TAF11 TAF12 TAF13 TAF1D TAF2 TAF3 TAF4 TAF5 TAF5L
TAF6 TAF7 TAF8 TAFA3 TAFAZZIN TAGLN TAGLN2 TALDO1 TAMALIN TAMM41 TANC1 TANGO2 TANGO6 TAOK1 TAOK2 TAOK3 TAP1 TAP2 TAPBPL TAPT1 TARBP1 TARBP2 TARS1 TARS2 TAS1R1
TAS1R3 TASOR TASOR2 TASP1 TATDN3 TBC1D1 TBC1D10C TBC1D13 TBC1D14 TBC1D15 TBC1D16 TBC1D17 TBC1D20 TBC1D22A TBC1D22B TBC1D23 TBC1D24 TBC1D25 TBC1D2B TBC1D31 TBC1D4 TBC1D5 TBC1D7 TBC1D8 TBC1D9
TBC1D9B TBCB TBCC TBCD TBCE TBCEL TBKBP1 TBL1X TBL1XR1 TBL2 TBL3 TBP TBPL1 TBR1 TBX10 TBX2 TBX3 TBX6 TBXA2R TCAF1 TCEA2 TCEANC TCEANC2 TCF12 TCF15
TCF25 TCF3 TCF4 TCF7 TCF7L1 TCF7L2 TCFL5 TCHP TCIRG1 TCOF1 TCP1 TCP11L1 TCP11L2 TCTA TCTN1 TCTN3 TDG TDP1 TDP2 TDRD3 TDRD7 TEAD1 TEAD2 TEAD3 TEAD4
TEC TECPR1 TECPR2 TEDC2 TEF TEKTIP1 TELO2 TEN1 TENM3 TENM4 TENT4A TENT4B TENT5A TENT5D TEP1 TEPSIN TERF1 TERF2IP TES TESC TESK1 TESMIN TET1 TET3 TEX10
TEX14 TEX2 TEX22 TEX261 TEX30 TEX38 TEX9 TFAP2C TFAP4 TFB1M TFB2M TFDP1 TFDP2 TFE3 TFG TFIP11 TFPT TFRC TGDS TGFA TGFB1 TGFB2 TGFB3 TGFBI TGFBR2
TGFBR3 TGIF1 TGIF2 TGIF2-RAB5IF TGM2 TGS1 THADA THAP1 THAP11 THAP12 THAP2 THAP3 THAP4 THAP5 THAP7 THBS1 THBS3 THEM6 THNSL1 THOC1 THOC2 THOC6 THOC7 THOP1 THRA
THRAP3 THSD1 THSD7A THSD8 THUMPD2 THYN1 TIAL1 TICAM1 TICAM2 TIGD1 TIGD2 TIGD3 TIGD4 TIGD5 TIGD6 TIGD7 TIMCC TIMELESS TIMM10B TIMM13 TIMM17A TIMM21 TIMM22 TIMM29 TIMM44
TIMM8B TIMM9 TIMMDC1 TIMP1 TIMP2 TINAGL1 TINCR TINF2 TIPE1 TIPIN TIPRL TIRAP TJAP1 TJP3 TK1 TKFC TLCD1 TLCD3A TLCD3B TLCD4 TLCD4-RWDD3 TLE1 TLE3 TLE5 TLE6
TLL2 TLN1 TLN2 TLNRD1 TLR1 TM2D2 TM2D3 TM4SF1 TM4SF19 TM7SF2 TM7SF3 TM9SF1 TM9SF3 TMA16 TMA7 TMBIM1 TMBIM4 TMBIM6 TMC6 TMC7 TMCC2 TMCO1 TMCO6 TMED10 TMED2
TMED3 TMED4 TMED5 TMED7 TMED8 TMED9 TMEM106B TMEM106C TMEM107 TMEM11 TMEM116 TMEM117 TMEM119 TMEM120A TMEM120B TMEM121B TMEM123 TMEM126A TMEM127 TMEM128 TMEM129 TMEM131 TMEM131L TMEM132A TMEM132B
TMEM132C TMEM134 TMEM135 TMEM141 TMEM143 TMEM145 TMEM147 TMEM14A TMEM14B TMEM14C TMEM158 TMEM160 TMEM164 TMEM165 TMEM170B TMEM175 TMEM177 TMEM178A TMEM178B TMEM179B TMEM182 TMEM183A TMEM184A TMEM184B TMEM185A
TMEM185B TMEM186 TMEM187 TMEM198 TMEM201 TMEM203 TMEM204 TMEM208 TMEM212 TMEM214 TMEM218 TMEM222 TMEM223 TMEM230 TMEM231 TMEM232 TMEM237 TMEM238 TMEM242 TMEM243 TMEM245 TMEM248 TMEM250 TMEM254 TMEM255B
TMEM256 TMEM256-PLSCR3 TMEM258 TMEM259 TMEM260 TMEM263 TMEM267 TMEM271 TMEM38A TMEM38B TMEM39A TMEM41A TMEM41B TMEM42 TMEM43 TMEM44 TMEM45A TMEM50B TMEM52 TMEM53 TMEM54 TMEM59 TMEM60 TMEM63A TMEM65
TMEM67 TMEM68 TMEM69 TMEM70 TMEM71 TMEM74 TMEM79 TMEM80 TMEM82 TMEM87B TMEM97 TMIGD2 TMOD1 TMOD2 TMOD3 TMPPE TMSB10 TMSB4X TMTC2 TMTC3 TMTC4 TMUB1 TMUB2 TMX4 TNFAIP1
TNFAIP2 TNFAIP3 TNFAIP8 TNFRSF10B TNFRSF10D TNFRSF11A TNFRSF1A TNFRSF6B TNFSF13 TNFSF9 TNIK TNIP1 TNIP2 TNKS TNKS2 TNNC1 TNNC2 TNNI2 TNNI3K TNPO1 TNPO2 TNPO3 TNRC18 TNRC6B TNRC6C
TNS1 TNS2 TOB2 TOGARAM1 TOLLIP TOM1L2 TOMM20 TOMM20L TOMM22 TOMM34 TOMM40 TOMM5 TOMM6 TOMM7 TONSL TOP1 TOP2B TOP3A TOP3B TOR1A TOR1B TOR2A TOR4A TOX TP53BP1
TP53BP2 TP53INP1 TP53INP2 TPCN1 TPCN2 TPD52L2 TPGS1 TPGS2 TPI1 TPM4 TPMT TPP2 TPPP TPR TPRA1 TPRG1L TPRKB TPRN TPST1 TPST2 TPT1 TRA2A TRA2B TRABD TRABD2B
TRAF1 TRAF3 TRAF4 TRAF6 TRAF7 TRAFD1 TRAK1 TRAK2 TRAM1 TRAM1L1 TRAM2 TRAP1 TRAPPC1 TRAPPC10 TRAPPC11 TRAPPC12 TRAPPC13 TRAPPC14 TRAPPC2 TRAPPC2B TRAPPC2L TRAPPC3 TRAPPC4 TRAPPC5 TRAPPC6A
TRAPPC9 TRDV3 TRERF1 TREX1 TREX2 TRIAP1 TRIB1 TRIB2 TRIB3 TRIL TRIM11 TRIM13 TRIM2 TRIM24 TRIM25 TRIM26 TRIM27 TRIM28 TRIM29 TRIM32 TRIM33 TRIM35 TRIM37 TRIM4 TRIM41
TRIM44 TRIM46 TRIM52 TRIM56 TRIM62 TRIM65 TRIM66 TRIM7 TRIML2 TRIO TRIOBP TRIP10 TRIP4 TRIR TRMO TRMT1 TRMT10B TRMT10C TRMT112 TRMT1L TRMT2A TRMT6 TRMT61A TRMT61B TRNAU1AP
TRNP1 TRNT1 TROAP TRPC1 TRPC4AP TRPM2 TRPM6 TRPM7 TRPT1 TRPV2 TRPV3 TRUB2 TSC1 TSC22D1 TSC22D2 TSC22D4 TSEN15 TSEN2 TSEN34 TSEN54 TSFM TSG101 TSGA10 TSGA10IP TSHZ1
TSHZ2 TSHZ3 TSKU TSLIG1 TSLIG3A TSLIG3B TSLIG3C TSN TSNARE1 TSNAX TSNAX-DISC1 TSNAXIP1 TSPAN10 TSPAN14 TSPAN17 TSPAN19 TSPAN31 TSPAN4 TSPAN7 TSPAN9 TSPO TSPYL2 TSPYL4 TSR1 TSR2
TSR3 TSSC4 TSSK3 TSSK6 TSTD2 TTBK2 TTC12 TTC13 TTC14 TTC16 TTC17 TTC21A TTC21B TTC23 TTC28 TTC3 TTC33 TTC38 TTC39A TTC4 TTC7A TTC9 TTC9B TTC9C TTF1
TTI1 TTI2 TTL TTLL1 TTLL12 TTLL13 TTLL4 TTLL7 TTPA TTPAL TTYH2 TTYH3 TUB TUBA1A TUBA1B TUBA1C TUBA4A TUBB TUBB2A TUBB4B TUBD1 TUBE1 TUBG1 TUBG2 TUBGCP2
TUBGCP3 TUBGCP5 TUBGCP6 TUFM TUFT1 TULP3 TULP4 TUSC2 TUT4 TUT7 TWF1 TWF2 TWNK TWSG1 TXLNB TXLNG TXN TXNDC11 TXNDC12 TXNDC16 TXNDC17 TXNDC5 TXNDC9 TXNIP TXNL4A
TXNRD1 TXNRD2 TXNRD3 TYK2 TYMP TYMS TYRO3 TYROBP TYSND1 TZMP1 U2AF1 U2AF2 U2SURP UAP1 UAP1L1 UBA1 UBA2 UBA3 UBA52 UBA6 UBA7 UBAC1 UBAC2 UBALD1 UBALD2
UBAP1 UBAP2 UBASH3B UBB UBC UBE2A UBE2B UBE2D1 UBE2D3 UBE2D4 UBE2E1 UBE2E2 UBE2F UBE2F-SCLY UBE2G1 UBE2G2 UBE2H UBE2I UBE2J1 UBE2J2 UBE2K UBE2L5 UBE2M UBE2N UBE2O
UBE2Q1 UBE2R2 UBE2S UBE2V1 UBE2V2 UBE2W UBE2Z UBE3A UBE3C UBE3D UBE4A UBE4B UBFD1 UBIAD1 UBL3 UBL4A UBL5 UBL7 UBN1 UBOX5 UBP1 UBQLN2 UBQLN4 UBR1 UBR2
UBR3 UBR4 UBR5 UBR7 UBTD1 UBTD2 UBTF UBXN1 UBXN2A UBXN2B UBXN4 UBXN6 UBXN7 UCHL3 UCK1 UCK2 UCKL1 UCN2 UCP1 UEVLD UFD1 UFSP1 UFSP2 UGCG UGDH
UGGT1 UGGT2 UGP2 UGT1A5 UHRF2 UIMC1 ULBP1 ULBP2 ULBP3 ULK2 ULK3 UMAD1 UMPS UNC13A UNC13B UNC45A UNC50 UNC5A UNC5B UNC5C UNC79 UNC80 UNG UNK UPF1
UPF2 UPF3A UPK3A UPP1 UPP2 UPRT UQCC1 UQCC4 UQCC5 UQCC6 UQCR10 UQCR11 UQCRB UQCRH UQCRQ URB1 URB2 URGCP URGCP-MRPS24 URM1 UROC1 UROD UROS USE1 USF2
USF3 USH1G USHBP1 USO1 USP1 USP10 USP12 USP13 USP14 USP15 USP16 USP19 USP2 USP21 USP22 USP24 USP25 USP27X USP28 USP3 USP30 USP31 USP33 USP34 USP35
USP36 USP37 USP38 USP39 USP42 USP46 USP48 USP49 USP5 USP53 USP54 USP6NL USP8 USP9X USPL1 UST UTP14A UTP18 UTP23 UTP25 UTP3 UTP6 UTRN UTS2B UTS2R
UVRAG UVSSA UXS1 VAC14 VAMP1 VAMP2 VAMP3 VAMP4 VAMP8 VANGL1 VANGL2 VAPA VAPB VARS1 VARS2 VASH1 VASN VASP VAV2 VAV3 VAX2 VCAN VCPIP1 VCPKMT VDAC3
VEGFA VEGFC VEZF1 VEZT VGF VHL VIM VIRMA VKORC1 VKORC1L1 VLDLR VMA12 VMA22 VMAC VNN1 VNN3P VPS11 VPS13B VPS13C VPS13D VPS16 VPS18 VPS26B VPS26C VPS28
VPS29 VPS33A VPS36 VPS37B VPS37C VPS37D VPS39 VPS41 VPS4A VPS4B VPS54 VPS8 VPS9D1 VRK1 VRK3 VRTN VSIG10 VSIR VSTM2A VSTM2L VTA1 VTI1B VWA1 VWA3B VWA5B2
VWA7 VWA8 WAC WAPL WAS WASF1 WASF2 WASF3 WASHC4 WASHC5 WASL WBP1 WBP2 WBP4 WDCP WDFY1 WDFY2 WDFY3 WDHD1 WDR1 WDR13 WDR18 WDR19 WDR20 WDR24
WDR25 WDR27 WDR3 WDR31 WDR33 WDR35 WDR37 WDR38 WDR4 WDR43 WDR44 WDR45 WDR45B WDR47 WDR48 WDR53 WDR54 WDR62 WDR7 WDR70 WDR73 WDR74 WDR75 WDR81 WDR82
WDR87 WDR91 WDSUB1 WDTC1 WEE1 WFDC1 WFDC3 WFS1 WHRN WIPI1 WIPI2 WIZ WLS WNK1 WNK2 WNT1 WNT10A WNT2B WNT3 WNT7B WNT9B WRN WRNIP1 WSB1 WSCD1
WT1 WTIP WWC2 WWC3 WWOX WWP1 XAB2 XBP1 XKR4 XKR6 XKR9 XPC XPNPEP1 XPNPEP2 XPNPEP3 XPO1 XPO4 XPO5 XPO6 XPO7 XPOT XPR1 XRCC2 XRCC3 XRCC4
XRCC6 XRN1 XRN2 XRRA1 XTBD1 XXYLT1 XYLB XYLT2 YAE1 YAF2 YAP1 YARS1 YBEY YBX2 YBX3 YDJC YEATS2 YEATS4 YES1 YIF1A YIPF2 YIPF3 YIPF4 YIPF5 YJU2B
YKT6 YLPM1 YME1L1 YOD1 YPEL1 YPEL2 YPEL3 YPEL4 YPEL5 YRDC YTHDC1 YTHDC2 YTHDF1 YTHDF3 YWHAB YWHAE YWHAG YWHAH YWHAQ YWHAZ YY1 ZAP70 ZAR1L ZBED11 ZBED4
ZBED5 ZBED8 ZBED8L ZBTB1 ZBTB12 ZBTB16 ZBTB18 ZBTB20 ZBTB21 ZBTB24 ZBTB26 ZBTB3 ZBTB33 ZBTB34 ZBTB35 ZBTB38 ZBTB39 ZBTB4 ZBTB40 ZBTB41 ZBTB42 ZBTB43 ZBTB44 ZBTB46 ZBTB48
ZBTB49 ZBTB7B ZC3H10 ZC3H11D ZC3H12A ZC3H12C ZC3H14 ZC3H15 ZC3H18 ZC3H3 ZC3H4 ZC3H6 ZC3H7A ZC3H7B ZC3H8 ZC3HAV1 ZCCHC14 ZCCHC2 ZCCHC24 ZCCHC4 ZCCHC7 ZCCHC8 ZCCHC9 ZCWPW1 ZCWPW2
ZDHHC12 ZDHHC13 ZDHHC14 ZDHHC18 ZDHHC2 ZDHHC20 ZDHHC23 ZDHHC24 ZDHHC3 ZDHHC5 ZDHHC7 ZDHHC8 ZDHHC9 ZER1 ZFAND2A ZFAND3 ZFAND4 ZFAND5 ZFAT ZFC3H1 ZFHX2 ZFP1 ZFP14 ZFP2 ZFP28
ZFP30 ZFP36 ZFP36L1 ZFP36L2 ZFP37 ZFP62 ZFP69 ZFP69B ZFP82 ZFP90 ZFP91 ZFP91-CNTF ZFPL1 ZFPM1 ZFPM2 ZFR ZFTA ZFTRAF1 ZFX ZFYVE1 ZFYVE16 ZFYVE19 ZFYVE21 ZFYVE27 ZFYVE28
ZFYVE9 ZGRF1 ZHX1 ZHX1-C8orf76 ZHX3 ZIC1 ZIC2 ZIC4 ZKSCAN1 ZKSCAN2 ZKSCAN8 ZMAT1 ZMAT5 ZMIZ1 ZMIZ2 ZMPSTE24 ZMYM2 ZMYM4 ZMYM5 ZMYND12 ZMYND19 ZMYND8 ZNF10 ZNF12 ZNF121
ZNF133 ZNF138 ZNF140 ZNF141 ZNF142 ZNF146 ZNF148 ZNF160 ZNF169 ZNF17 ZNF174 ZNF177 ZNF18 ZNF180 ZNF181 ZNF182 ZNF184 ZNF195 ZNF197 ZNF202 ZNF212 ZNF217 ZNF221 ZNF224 ZNF226
ZNF229 ZNF233 ZNF236 ZNF239 ZNF25 ZNF250 ZNF251 ZNF254 ZNF256 ZNF26 ZNF260 ZNF263 ZNF266 ZNF275 ZNF276 ZNF277 ZNF280C ZNF280D ZNF281 ZNF282 ZNF285 ZNF286A ZNF292 ZNF3 ZNF316
ZNF318 ZNF319 ZNF32 ZNF324 ZNF324B ZNF326 ZNF329 ZNF331 ZNF335 ZNF337 ZNF33A ZNF34 ZNF341 ZNF35 ZNF350 ZNF354A ZNF358 ZNF367 ZNF382 ZNF394 ZNF396 ZNF397 ZNF398 ZNF408 ZNF41
ZNF414 ZNF423 ZNF425 ZNF428 ZNF432 ZNF436 ZNF438 ZNF439 ZNF44 ZNF441 ZNF449 ZNF451 ZNF460 ZNF470 ZNF471 ZNF48 ZNF483 ZNF485 ZNF487 ZNF488 ZNF490 ZNF496 ZNF497 ZNF500 ZNF501
ZNF503 ZNF507 ZNF510 ZNF511 ZNF511-PRAP1 ZNF512 ZNF513 ZNF514 ZNF517 ZNF521 ZNF524 ZNF525 ZNF526 ZNF527 ZNF528 ZNF530 ZNF540 ZNF543 ZNF544 ZNF547 ZNF549 ZNF550 ZNF554 ZNF555 ZNF557
ZNF558 ZNF562 ZNF565 ZNF567 ZNF568 ZNF569 ZNF57 ZNF570 ZNF571 ZNF575 ZNF576 ZNF579 ZNF580 ZNF581 ZNF582 ZNF584 ZNF585A ZNF585B ZNF586 ZNF589 ZNF592 ZNF593 ZNF594 ZNF598 ZNF599
ZNF608 ZNF609 ZNF615 ZNF616 ZNF620 ZNF621 ZNF622 ZNF623 ZNF624 ZNF638 ZNF639 ZNF644 ZNF646 ZNF654 ZNF664 ZNF667 ZNF668 ZNF669 ZNF670 ZNF670-ZNF695 ZNF672 ZNF674 ZNF677 ZNF682 ZNF687
ZNF689 ZNF692 ZNF696 ZNF697 ZNF699 ZNF7 ZNF70 ZNF703 ZNF704 ZNF707 ZNF709 ZNF71 ZNF713 ZNF721 ZNF740 ZNF746 ZNF749 ZNF750 ZNF75A ZNF75D ZNF761 ZNF763 ZNF764 ZNF766 ZNF768
ZNF77 ZNF770 ZNF771 ZNF773 ZNF775 ZNF778 ZNF781 ZNF783 ZNF784 ZNF786 ZNF787 ZNF789 ZNF79 ZNF791 ZNF792 ZNF799 ZNF8 ZNF804A ZNF805 ZNF821 ZNF827 ZNF829 ZNF830 ZNF837 ZNF839
ZNF841 ZNF843 ZNF844 ZNF852 ZNF860 ZNF862 ZNF865 ZNF878 ZNF891 ZNFX1 ZNHIT1 ZNHIT2 ZNHIT3 ZNHIT6 ZNRD2 ZNRF1 ZNRF2 ZNRF3 ZP1 ZPR1 ZRANB3 ZSCAN1 ZSCAN18 ZSCAN20 ZSCAN21
ZSCAN22 ZSCAN25 ZSCAN29 ZSCAN30 ZSCAN31 ZSCAN32 ZSWIM3 ZSWIM4 ZSWIM6 ZSWIM7 ZSWIM8 ZSWIM9 ZW10 ZXDC ZYX ZZEF1 ZZZ3
